# ZNF620 (zinc finger protein 620)

Organism: Homo sapiens
Source: ChEA3 tissue library, urinary
Content: genes co-expressed with the factor in samples of this tissue

Co-expressed genes (300):
C17orf75, MTPAP, NME6, LINC02210, NOL9, RPP14, GMEB1, TRAPPC2, ZNF829, ART3, AP006285.1, AP006285.2, NUP210L, ZBTB8A, DFFB, C12orf43, GEMIN6, ZNF70, SNRPD1, EMC3-AS1, P2RX5-TAX1BP3, ZNF714, RBM28, DUSP28, NKAP,
METTL2B, ZNF639, ZNF382, AMD1P4, SPATA21, PSPN, RPS6P20, ZNF766, DMC1, SLC5A5, GPN2, CEP19, ASB18, GFI1B, STMND1, TCEANC2, ZNF445, CA5A, QTRT2, NSRP1, DNAJC5B, MED28, LRIG2, ORC6, ZNF557,
RP5-859M6.1, IL40, FCAR, HSCB, IZUMO1, ZNF713, RP11-820K3.3, TRIM59, PTGES3L, PRR27, BEND2, MORN3, TRIM73, STKLD1, HAUS3, TYW5, RP11-444E17.6, SCO1, DFFA, ZBTB25, AC105339.1, GINS4, RPL7L1, VENTXP4, SLC19A4P,
ESCO1, CCDC163, TSLIG1, CRX, METTL6, PLA2G2C, PMCHL1, RP11-648O15.1, PANO1, FLJ42102, CENPK, HMGB1P8, SCAND2P, ATP6V0A2, RSPH10B2, UQCRHL, RP11-229P13.2, RP11-1016B18.1, MPIG6B, AP1M1, CA6, TLCD2, AC111200.2, GTF2IP11, PLCXD1,
EXOSC6, OPA3, DZANK1, TMEM192, AC010287.1, METTL16, DAND5, XXBAC-BCX105G6.12, ZBTB8B, ARL5C, PRR23C, PSMG4, FAAP24, UBXN2A, AGO3, GATD1, NRDE2, COG8, NT5DC3, IZUMO2, DCAF4L1, ZNF90P3, MPLKIP, SPRYD4, UTP11,
TCEANC, GOSR1, RP11-266I3.1, RP11-77H9.1, ABHD1, ARHGAP42P5, THAP6, LRRC34, FAM227A, TAF8, RP11-34P1.1, TSLIG3C, AL360294.1, C1orf167, CEP76, CCDC27, DNAJC24, RP11-270M14.1, UMPS, ANKLE2, ZNF230, AC074019.2, GPR12, IARS2P1, LETM2,
TRUB2, AC009967.3, KCNJ14, COX6B2, HAMP, TRIM72, GABPB2, DRAXIN, RP13-130D24.1, SLC35E3, POLN, ADGRD2, TRPC5, DNAJC7, DNAAF1, GTF2H2, NUP42, PDILT, EIF3EP2, CHST12, ZNF383, NOTO, AKR1D1, WDR73, BCAS4,
PRAM1, UBE2Q2P2, TSPAN10, FAM221A, MRPS17P1, NCBP3, SPRED3, GCNA, DBF4B, SRSF4, FTLP10, ZNF431, SPATA31C1, IDO2, AC005176.2, SLC25A33, ZIM3, PTBP2, RP11-333E13.4, SLC60A2, RP11-570L14.1, RP3-499B10.3, SWSAP1, COX18, RAD51D,
ZNF8, BRDT, KIF18B, YWHAQP5, TUBD1, TM2D1, MDM4, RP11-286N22.8, EXOSC2, ORAI2, IRGQ, METTL2A, KRT8P29, MTND2P12, RP11-483G21.3, MTND4P30, ZNF599, NUP43, AC016712.1, GRK4, ARIH2, CTRC, MDS2, FNBP1P1, ST3GAL2,
ZNF483, CDHR4, HINFP, RP11-310N16.1, TMEM266, LY6G5C, CCL16, TRMT10B, SMU1, MIXL1, PCBD2, ITGA2B, PSMD9, MTND1P10, MTBP, ZNF843, AL353898.1, WDR12, ING5, ZNF674, TERB1, SMYD4, PSMD10P2, AL354828.1, ZNF891,
RPL30P11, HMGB1P39, SLC13A5, FBXL20, LBHD1, C3orf62, MAPKAPK5, NLRP12, TLCD3B, RP11-449H3.1, TBXA2R, RP11-597G23.1, AC073551.1, GNAI3, ZNF419, YIPF4, ZDHHC24, OPRD1, LRRC36, CALHM1, SLC36A3, A1BG, DAPK2, FUT2BP, HIF1AN,
CRIPTO3, ZNF7, MRPL48, MITD1, ZNF169, CCDC38, CEP97, RP11-1348G14.1, GNG4, RP11-586D19.1, TMEM68, ETF1P2, TBC1D27P, FBXO48, ZNF556, FBXO43, PROSER3, UFD1, LRRD1, C5AR2, MAP3K19, CIBAR1P2, C9orf85, KLB, ZNF554
